GO term: negative regulation of caveolin-mediated endocytosis
Species: Macaca mulatta
Database: Gene Ontology annotations
Description: Any process that stops, prevents or reduces the frequency, rate or extent of caveolin-mediated endocytosis.
Identifier: GO:2001287
Synonyms: negative regulation of caveolae-dependent endocytosis; negative regulation of caveolae-mediated endocytosis; negative regulation of caveolin-dependent endocytosis
Parent terms: is a negative regulation of endocytosis; is a regulation of caveolin-mediated endocytosis
Regulates: negatively regulates caveolin-mediated endocytosis
Aspect: biological process
Evidence codes: IBA biological aspect of ancestor; IEA electronic annotation

Genes annotated directly (2):
- PROM2 (prominin 2): involved in, IEA
- UNC119 (unc-119 lipid binding chaperone): involved in, IBA; IEA
